Organism: Homo sapiens
Source: miEAA, HMDD precursor

microRNAs (4):
- hsa-mir-132
- hsa-mir-3177
- hsa-mir-324
- hsa-mir-502

microRNA set: Aneurysmal Subarachnoid Hemorrhage
